microRNA set: microtubule minus-end binding (GO:0051011)
Species: Mus musculus
Database: miEAA, GO Annotations indirect mature

microRNAs (40):
mmu-miR-1192, mmu-miR-124-3p, mmu-miR-136-5p, mmu-miR-145a-5p, mmu-miR-149-5p, mmu-miR-15a-5p, mmu-miR-17-5p, mmu-miR-181a-5p, mmu-miR-1896, mmu-miR-19b-3p, mmu-miR-223-3p, mmu-miR-24-3p, mmu-miR-26a-5p, mmu-miR-297a-5p, mmu-miR-297b-3p, mmu-miR-3064-5p, mmu-miR-3071-5p, mmu-miR-3085-3p, mmu-miR-3087-3p, mmu-miR-3113-5p, mmu-miR-324-3p, mmu-miR-329-3p, mmu-miR-3470a, mmu-miR-34b-5p, mmu-miR-362-3p,
mmu-miR-425-5p, mmu-miR-466a-3p, mmu-miR-466d-3p, mmu-miR-466e-3p, mmu-miR-466l-3p, mmu-miR-466n-3p, mmu-miR-467g, mmu-miR-495-3p, mmu-miR-5123, mmu-miR-541-5p, mmu-miR-582-5p, mmu-miR-669m-3p, mmu-miR-758-3p, mmu-miR-7b-5p, mmu-miR-9-5p
